Organism: Drosophila melanogaster
Source: FlyBase phenotype annotations (phenotypic class, or the anatomical structure affected)

Genes whose perturbation gives this phenotype (1):
- insc (inscuteable): insc<8> PMID:9347916

Further genes annotated to more specific terms (2):
LanA, rho

Phenotype: abdominal 3 ventral oblique muscle cell
Any muscle cell (FBbt:00005074) that is part of some abdominal 3 ventral oblique muscle (FBbt:00058561).
Identifier: FBbt:00000746
Synonyms: A3 VO cell
Parent terms: is a A1-7 ventral oblique muscle cell; is a abdominal 3 oblique muscle cell; part of abdominal 3 ventral oblique muscle
Child terms with annotated genes: muscle cell of abdominal 3 ventral oblique muscle 1 (2); muscle cell of abdominal 3 ventral oblique muscle 2 (2); muscle cell of abdominal 3 ventral oblique muscle 3 (1); muscle cell of abdominal 3 ventral oblique muscle 6 (1)
